microRNA set: TARDBP
Species: Homo sapiens
Database: miEAA, NPInter mature

microRNAs (94):
hsa-miR-105-3p hsa-miR-1179 hsa-miR-1229-3p hsa-miR-1236-3p hsa-miR-1237-3p hsa-miR-1246 hsa-miR-125b-5p hsa-miR-1305 hsa-miR-130a-3p hsa-miR-1323 hsa-miR-1324 hsa-miR-137-3p hsa-miR-142-3p hsa-miR-144-3p hsa-miR-15a-3p hsa-miR-15b-5p hsa-miR-16-2-3p hsa-miR-181a-3p hsa-miR-181b-5p hsa-miR-181c-3p hsa-miR-181d-5p hsa-miR-188-3p hsa-miR-1912-3p hsa-miR-194-5p hsa-miR-195-3p
hsa-miR-1972 hsa-miR-200b-3p hsa-miR-200c-3p hsa-miR-218-1-3p hsa-miR-221-3p hsa-miR-23a-3p hsa-miR-23b-3p hsa-miR-27a-3p hsa-miR-27b-3p hsa-miR-299-3p hsa-miR-302a-3p hsa-miR-3065-3p hsa-miR-3074-3p hsa-miR-3121-3p hsa-miR-3123 hsa-miR-3163 hsa-miR-3170 hsa-miR-3198 hsa-miR-32-3p hsa-miR-329-3p hsa-miR-330-3p hsa-miR-338-3p hsa-miR-33a-3p hsa-miR-33b-3p hsa-miR-362-3p
hsa-miR-370-3p hsa-miR-379-3p hsa-miR-411-3p hsa-miR-4254 hsa-miR-4262 hsa-miR-4272 hsa-miR-4278 hsa-miR-4280 hsa-miR-4289 hsa-miR-429 hsa-miR-431-3p hsa-miR-4310 hsa-miR-449b-3p hsa-miR-491-3p hsa-miR-495-3p hsa-miR-499a-3p hsa-miR-501-3p hsa-miR-502-3p hsa-miR-508-3p hsa-miR-520d-3p hsa-miR-524-3p hsa-miR-532-3p hsa-miR-543 hsa-miR-548k hsa-miR-548n
hsa-miR-548o-3p hsa-miR-556-3p hsa-miR-559 hsa-miR-573 hsa-miR-574-3p hsa-miR-576-3p hsa-miR-586 hsa-miR-587 hsa-miR-589-3p hsa-miR-590-3p hsa-miR-593-3p hsa-miR-624-3p hsa-miR-675-3p hsa-miR-7-1-3p hsa-miR-7-2-3p hsa-miR-708-3p hsa-miR-802 hsa-miR-9-3p hsa-miR-93-3p
